MP:0002052 decreased tumor incidence
Mus musculus, Enrichr library MGI Mammalian Phenotype 2017

Set type: genes associated with a phenotype

Genes (17):
Adam15 Aggf1 Brca2 Bub1 Cd47 Cdkn2a Esam Espl1 Ifng Mir301 Mmp9 Myc Sell Stk11 Tnfrsf1a Trap1 Trp53
